# cortical cytoskeleton organization

Organism: Sus scrofa
Source: Gene Ontology annotations
Aspect: biological process
Evidence codes: IBA biological aspect of ancestor; IEA electronic annotation

A process that is carried out at the cellular level which results in the assembly, arrangement of constituent parts, or disassembly of cytoskeletal structures in the cell cortex, i.e. just beneath the plasma membrane.

Genes annotated directly (1):
- PTK2B (protein tyrosine kinase 2 beta): involved in, IEA

Genes annotated directly: involved in, IBA (5):
F1RSX1, PPP2R3C, RAC2, RAC3, RHOBTB1

Further genes annotated to more specific terms (25):
- ACTR3 (actin related protein 3)
- ARF6 (ADP ribosylation factor 6)
- ARPC1A (actin related protein 2/3 complex subunit 1A)
- ARPC2 (actin related protein 2/3 complex subunit 2)
- EPB41 (erythrocyte membrane protein band 4.1)
- EPB41L1 (erythrocyte membrane protein band 4.1 like 1)
- EPB41L2 (erythrocyte membrane protein band 4.1 like 2)
- EPB41L3 (erythrocyte membrane protein band 4.1 like 3)
- EZR (ezrin)
- IQGAP1 (IQ motif containing GTPase activating protein 1)
- IQGAP2 (IQ motif containing GTPase activating protein 2)
- IQGAP3 (IQ motif containing GTPase activating protein 3)
- KANK1 (KN motif and ankyrin repeat domains 1)
- KCNC3 (potassium voltage-gated channel subfamily C member 3)
- KIF21A (kinesin family member 21A)
- LLGL2 (LLGL scribble cell polarity complex component 2)
- MISP (mitotic spindle positioning)
- NLGN1 (neuroligin 1)
- PAFAH1B1 (platelet activating factor acetylhydrolase 1b regulatory subunit 1)
- PPFIA1 (PTPRF interacting protein alpha 1)
- RACGAP1 (Rac GTPase activating protein 1)
- ROCK1 (Rho associated coiled-coil containing protein kinase 1)
- RTKN (rhotekin)
- TLN1 (talin 1)
- VIL1 (villin 1)

Identifier: GO:0030865
Synonyms: cortical cytoskeleton organisation
Parent terms: is a cytoskeleton organization
Child terms with annotated genes: cortical actin cytoskeleton organization (19); cortical microtubule organization (6); cytoskeletal matrix organization at active zone (1)
